Disease: Brunner syndrome
Species: Mus musculus
Database: Alliance of Genome Resources disease annotations
Description: An amino acid metabolic disorder characterized by recessive X-linked inheritance, impaired monoamine metabolism, impulsive aggressiveness and mild mental retardation that has material basis in mutation in the MAOA gene on chromosome Xp11.
Identifier: DOID:0060693
Synonyms: BRNRS; MAOA-RELATED CONDITION; monoamine oxidase A deficiency
Parent terms: is a X-linked recessive disease; is a intellectual disability; is a impulse control disorder; is a syndrome; is a amino acid metabolic disorder
Evidence codes: IEA electronic annotation; TAS traceable author statement

Associated genes (1):
- Maoa (monoamine oxidase A): implicated via orthology, IEA based on MAOA (Hsa) | implicated, TAS (Maoa<K284stop>) PMID:18418249; TAS (Maoa<Tg(H2-K1-Ifnb1)8Seif>) PMID:7792602
